Gene set: cellular divalent inorganic anion homeostasis
Species: Homo sapiens
Database: Harmonizome dataset GO Biological Process Annotations 2015
Description: Any process involved in the maintenance of an internal steady state of divalent inorganic anions at the level of a cell. (Gene Ontology, GO_0072501)
Link: http://amigo.geneontology.org/amigo/term/GO:0072501
Set type: biological process

Genes (7):
ENPP1 FGF23 GCM2 NHERF1 SLC34A2 SLC34A3 TFAP2B
